Organism: Homo sapiens
Source: Harmonizome dataset GO Biological Process Annotations 2025
Set type: biological process
Association: gene-biological process associations from curated gene annotations
Measurement: association by literature curation

Genes (28):
SETD2, ZC3HAV1, IRF7, NMBR, TLR8, STAT1, IFIH1, IRF5, RIPK2, IL10, PTPRS, GPNMB, TBK1, IRF3, TLR3, TLR4, NLRC3, DHX36, CHUK, TLR7, MAVS, LILRA4, DHX9, DDX3X, HAVCR2,
TLR9, HSPD1, RIGI

Gene list: regulation of interferon-alpha production
Any process that modulates the frequency, rate, or extent of interferon-alpha production. (Gene Ontology, GO_0032647)
Link: http://amigo.geneontology.org/amigo/term/GO:0032647
